Transcription factor: MKX (mohawk homeobox)
Species: Homo sapiens
Database: ChEA3 tissue library, adipose
Content: genes co-expressed with the factor in samples of this tissue

Co-expressed genes (300):
IL19, SLITRK1, CTHRC1, FBLN1, MYO1D, ROR2, POU3F3, LRATD1, ULBP1, KCNIP3, ALPL, FAM3C, CCN4, CORIN, PRR16, MTSS2, SNX8, RP11-269G24.7, IL20RB, PRKD1, GRIA1, RP11-49I11.2, RECK, GPM6B, MARCHF10,
NEBL, COL8A1, NRK, RPS6KA2, EPHB3, CDH11, BRINP1, SLC38A4, PTPRD, GLI3, IGDCC4, FIBIN, HTR1B, ODAD2, FBLN5, ADM, KIF26B, CILP2, EHD3, CCL11, MAP4K4, RPS2P46, AC226119.4, PCDHGC3, ADARB1,
STMN2, ADRA1B, TRNP1, ZSWIM4, RP1-200G19.1, RP11-114M1.3, CCDC136, HS6ST1, RP11-495P10.9, IL36R, SLC44A1, CMTM4, HOXC11, DIO2, CACNA1C, MFAP2, VDR, ZIC4, NID1, SH3PXD2B, SLC2A10, GCNT1, ITGA10, FHL3, DNAJC6,
RASL11B, CHRDL2, PTGFR, PALLD, MEIS3, PHETA2, EPYC, IL1R1, VGLL3, TP53I11, RPS2P55, ACVR1, SLC6A9, GAS6, TTLL6, NXN, CCDC8, GAS1, GOLM1, SLC38A1, FAM20A, CYTH3, GORASP2, MAPKAPK2, DNAJC12,
MRC2, PRDM8, CHD3, BPIFB4, OR10Y1P, RUNX2, EVC2, TTLL11, AC007325.1, PDGFD, TMEFF2, RP11-48O20.5, GARS1, MFGE8, MTND1P8, PCP4, TMEM119, TMEM196, INMT-MINDY4, CCNK, IGF2BP2, OLFML3, RTN2, RP11-452G18.2, TRAM1,
HSF2BP, ALDH1L2, UNC5B, WNT5A, CALD1, DIRC1, FZD1, CAMK2N1, ZFP37, SIX2, RNF112, RP11-33O4.2, TCEAL9, GPHRA, VSTM2L, TSPAN5, C1orf87, INSRR, IL7, ARHGEF19, SPMAP2L, TMEM98, SPHKAP, LBH, NDST2,
DDAH1, TRBV5-8, PTTG1IP, CHN1, TRPV4, NAP1L1, CCDC54, RPS11P5, BDH2P1, B3GLCT, CNN2, NEXN, PSAT1, PCOLCE, RPS16, LAYN, PDCD7, TEX29, CNTN3, RRBP1, SORCS2, COL1A1, FIP1L1, NCOR2, PTX3,
GMDS, FBXL7, PRICKLE1, ZBTB47, TG, COL1A2, RYBP, ITGBL1, PDE7B, SGCD, PROSER2, NEFL, DENND2B, SMOC2, PABPC1L, ANKS6, COL3A1, MOCOS, OR6L2P, SAP30, ZNHIT6, PPIB, TMEM39B, SLIT2, ANKRD34A,
MTCL3, LRRFIP2, SLC39A13, WASF1, GGTLC4P, TGFB1I1, TMEM171, WNT5B, TIPE3, ANP32B, COL21A1, MDGA1, RPL28, KCNG2, RPL36P2, CDC42EP5, TCEAL4, YBX3, GPR63, THOC6, WWTR1, COL12A1, GJA1, RP11-325L12.3, PDGFRB,
KDM1B, SLC13A3, MB21D2, ARNT2, ABC14-864958H18.2, SUGCT, MARK4, SDC4, RAB23, NFXL1, CCDC80, ADAMTS2, ANTXR1, SCARF2, USP43, APC2, AC131263.1, TMEM240, RAD1, RTKN, LAMA2, HOXC10, MARVELD1, MARS1, SH3BP4,
MGARP, MASP1, FUBP3, TPM4, PXK, THBS1, ADM2, GNB3, SMAGP, NEO1, AC073072.1, FMO1, HIF1A, PLEKHA4, GRIN2D, LRRTM3, TPBG, HAGHL, MTX1LP, CCDC102A, BASP1, OPN3, OLFML2A, SYPL2, S100A2,
GPX8, RAB11FIP3, COPS8, FAM180A, ARPC4-TTLL3, CREB3L1, XPOT, KDELR2, MTHFD2, SELENOS, KRABD3, SAMHD1, IER5, PIWIL4, SAFB, AARS1, GLIS2, TGFBR1, RP13-254B10.1, HS2ST1, LRRC23, GALNT10, ZMAT3, SMARCC1, CCN2
